GO term: calcitonin gene-related peptide receptor signaling pathway
Species: Sus scrofa
Database: Gene Ontology annotations
Description: The series of molecular signals initiated by an extracellular calcitonin gene-related peptide (CGRP) combining with a calcitonin gene-related peptide receptor on the surface of the target cell. Calcitonin gene-related peptide receptors may form dimers, trimers or tetramers.
Identifier: GO:1990408
Synonyms: calcitonin-gene-related peptide receptor signaling pathway; calcitonin-gene-related polypeptide receptor signaling pathway; CGRP receptor signaling pathway
Parent terms: is a calcitonin family receptor signaling pathway
Aspect: biological process
Evidence codes: IDA direct assay; IEA electronic annotation; IPI physical interaction

Genes annotated directly (4):
- CALCRL (calcitonin receptor like receptor): involved in, IPI with RAMP1 PMID:18434369; IEA
- CALCA (calcitonin-related polypeptide alpha): involved in, IDA PMID:18434369
- RAMP1 (receptor activity modifying protein 1): involved in, IPI with CALCRL PMID:18434369; IEA
- SCN11A (sodium voltage-gated channel alpha subunit 11): involved in, IEA
